Broad-Based Gait
Homo sapiens, Harmonizome dataset DisGeNET Gene-Phenotype Associations

An abnormal gait pattern in which persons stand and walk with their feet spaced widely apart. This is often a component of cerebellar ataxia. (Human Phenotype Ontology, HP_0002136)

Link: https://www.disgenet.org/browser/0/1/0/C0856863
Set type: phenotype
Association: gene-phenotype associations curated from genetic association studies
Measurement: genetic association by data aggregation from genome-wide association and other genetic association studies

Genes (72):
MIPEP, PIGL, DYRK1A, TMEM106B, CUL4B, HSPB8, MAN1B1, SGCB, CERT1, ASXL3, TANGO2, TCF4, THRA, ZSWIM6, SMS, MYOT, EBF3, TTN, RNF113A, GBA2, PACS2, PURA, MPV17, RBM10, PTCH1,
COQ2, KCND3, QRICH1, TOP3A, MED12, XRCC4, TBP, SLC2A1, ADGRG1, AP5Z1, TRIM2, TPP1, TBC1D23, ZMPSTE24, GATAD2B, PEX5, CCDC88C, VLDLR, MECP2, CHD3, YWHAG, KCNMA1, DYNC1H1, DDX3X, SHANK3,
CDK10, PIEZO2, NSD1, DNAJC12, KMT2A, SATB2, UBE3A, ITPR1, ATCAY, GPT2, RLIM, WDR26, SGCG, TRPV4, HTT, CAD, UROC1, ACTL6B, HACE1, LMNA, PPM1D, FLVCR1
